Organism: Homo sapiens
Source: ChEA3 tissue library, lung
Content: genes co-expressed with the factor in samples of this tissue

Co-expressed genes (300):
SHISA9, NPFFR1, C4orf36, GSTO2, CFAP92, EFCAB3, KIR3DX1, ATXN3, INO80C, TCEANC2, TAF8, ABCA9, FAM221A, RP11-308D16.2, RDH16, AC007040.11, UTS2B, CEP43, CCDC30, ACOT11, DPY19L2P2, FAM47E, KIF6, ZNF793, ASPA,
EFCAB12, FAM135B, TBC1D32, CFAP69, KCNB1, RP11-10O17.1, MYLK3, EYS, ZC3H11D, ACSM2A, CYB5R5, ZNF519, CFAP97D1, RPS6KA5, ZNF891, AC156455.2, CPN2, ANKRD20A3P, CORIN, CCDC122, RP11-153M7.3, RP11-536C10.3, MTRFR, CCDC169, MGAT4C,
C15orf40, SLC35E3, AC008132.13, PCDHA4, ERVW-1, HLA-L, CECR7, C4BPB, ASB3, RP11-307A17.2, ALG11, CCDC125, IGFL4, SLC22A25, CES3, POLR1HASP, LCLAT1, GADL1, MCF2L2, STK33, ZNF429, ZNF493, TRMT9B, EPB41L4A, RP11-192H23.4,
FBXO48, RP1-76C18.1, ZNF471, SLC38A9, SLC14A2, GSG1, HTRA4, A1BG, PATE4, RP11-74M13.4, CRX, RP5-1063M23.3, SLC16A10, UNC80, ZNF383, LINC02898, PGM5P2, CACNB4, XKR9, ZNF562, CAPS2, ZNF670-ZNF695, APOL4, AL023806.1, RP11-9J18.1,
HERC2P4, TMEM212, AP002962.1, SHC4, TPTE2P2, FGGY, POTEC, EPPIN, GLIPR1L2, FAM228B, LRRTM4, HTN1, DYNAP, WTIP, SLC24A4, SPATA6L, TTC7B, RP11-381O7.3, METTL21A, EFCAB6, MMS22L, TMEM182, RASEF, CDH8, FER1L5,
CYP3A5, AC008072.1, CFAP251, GYG2P1, LDHAL6CP, SULT1B1, XKR4, ZSCAN30, FAM153B, ADH4, RP11-726G1.1, CLN5, KPNA5, MYORG, MED9, ZNF788P, ANKRD30BP2, ABHD12B, CYP46A1, ADCY2, CYB5R4, NXNL2, RP11-402K9.1, RGSL1, TTC34,
ADAMTSL3, HERC2P8, TOGARAM2, TEX9, SULT1C5P, CICP27, BBS5, MROH7, CRYBB2P1, L2HGDH, KIAA1328, MAB21L3, ZNF665, OPRM1, PKD1L2, ANKRD20A8P, RP1L1, RGMA, ATP9B, ACSF3, OR4A14P, MAS1, REXO1L1P, FAM120C, FSIP2,
TCTN1, FGF13, KIAA2012, CYSLTR1, FBXO15, CHP2, CCDC148, HERC2P5, SCART1, ZBTB8B, ATP10B, OPHN1, RP11-526A4.1, GNRHR2, TECRL, NIBAN3, CFAP54, INTU, ZKSCAN3, MIPOL1, FAM241A, SCAND2P, KLHL33, ALPK1, DCDC1,
REDIC1, SCLY, SPTLC3, ZNF506, ZNF785, ODF2L, GTF2IP13, RP11-646I6.3, ZNF445, FRK, CCDC90B, NOX5, RP11-47I22.4, NANOG, MTO1, PDE6A, TMEM45A, TCAF2, DNAL1, WDPCP, SMG1P7, DNM1P51, DELEC1, ZNF556, ADAM32,
TPH2, CCDC144A, TBC1D8B, NKAP, C2CD3, RP11-484L7.2, NQO2, ABCC9, NME7, PARP15, ORC4, CTD-2554C21.2, NEGR1, LINC00680, TMEM192, USH2A, NOPCHAP1, HELB, FBXO24, ZNF321P, HEMK1, KCNC4, FTO, CTC-281F24.3, DRC8,
SLCO1A2, C8orf34, B4GALNT2, STK3, C2orf81, RP5-1000K24.2, STRC, RPL3L, TTC6, DUX4L26, CT476828.20, ZNF37BP, SKINT1L, CT476828.21, CT476828.5, LRTM3, FAR2P1, SPC25, BLOC1S6, ABCC13, PGBD2, SRARP, ZNF844, SLC25A45, C12orf60,
GPR137C, SRD5A1, XPNPEP3, AC008565.1, DUX4L19, RAD51D, DCHS2, EFHC1, SPINK9, KATNAL2, NEDD4, ANKLE1, MYO15A, TRIM73, HTN3, ZNF780A, COL28A1, ARHGEF9, WDR97, DNM1P46, TMC2, RNFT2, SPP2, AKR1B15, TRPM3

Transcription factor: ZNF19 (zinc finger protein 19)
